neuroblast migration (GO:0097402)
Caenorhabditis elegans, WormEnrichr library GO Biological Process AutoRIF

Set type: genes linked to the term through PubMed papers that mention both

Genes (47):
gpn-1, mig-14, nfm-1, lin-17, egl-27, lin-44, hse-5, sos-1, let-60, rho-1, ced-10, ptp-3, egl-20, let-23, mig-1, lin-32, mig-13, ham-1, dpy-19, wrm-1, unc-73, vab-1, lon-2, bus-8, bar-1,
pry-1, ina-1, lin-39, ani-1, spon-1, tbx-2, unc-40, unc-86, sem-5, mig-21, sfrp-1, egl-5, mec-7, mab-5, unc-5, cdh-4, mes-6, mig-5, efn-4, sdn-1, unc-6, mec-3
